PMC10011530-41598 2023 30765 MOESM2 ESM.xlsx-VENN Downregulated-LUAD Down
Homo sapiens, Enrichr library Rummagene signatures

Study: PMC10011530
Set type: gene sets mined from supplementary tables of open-access papers
Resource: https://rummagene.com/

Labelled down (27):
CALB1 CEL CELF3 CHRNB2 COL2A1 CPB1 CYP2A13 CYP2A6 CYP2A7 FABP7 GRM4 HEPACAM2 INSM1 ITLN1 ITLN2 MSTN NNAT NSG2 SCG2 SST SYT4 TAC1 TFAP2B UGT3A1 UGT3A2
WFDC12 WFDC5
